Set: MP_INCREASED_ANTI_CHROMATIN_ANTIBODY_LEVEL
Species: Mus musculus
Database: MSigDB 2026.2.Mm, Mammalian Phenotype Ontology
Description: increase in the level of antibodies that recognize chromatin
Exact source: MP:0004829

Members (13):
- Ptpn6 (protein tyrosine phosphatase, non-receptor type 6)
- Lat (linker for activation of T cells)
- Was (Wiskott-Aldrich syndrome)
- Lbr (lamin B receptor)
- Fcgr2b (Fc receptor, IgG, low affinity IIb)
- Ro60 (Ro60, Y RNA binding protein)
- Traf3ip2 (TRAF3 interacting protein 2)
- Il10ra (interleukin 10 receptor, alpha)
- Prkcd (protein kinase C, delta)
- Fcmr (Fc fragment of IgM receptor)
- Cd72 (CD72 antigen)
- Mir210 (microRNA 210)
- Lig4 (ligase IV, DNA, ATP-dependent)
